# Exocrine pancreatic insufficiency

Organism: Homo sapiens
Source: Human Phenotype Ontology gene annotations

Impaired function of the exocrine pancreas associated with a reduced ability to digest foods because of lack of digestive enzymes.

Genes with this phenotype in their diseases (74):
- ABCC8 (ATP binding cassette subfamily C member 8): MODY (ORPHA:552, very rare)
- APPL1 (adaptor protein, phosphotyrosine interacting with PH domain and leucine zipper 1): MODY (ORPHA:552, very rare)
- ARX (aristaless related homeobox): X-linked lissencephaly with abnormal genitalia (ORPHA:452, occasional)
- ATP6AP1 (ATPase H+ transporting accessory protein 1): immunodeficiency 47 (OMIM:300972, 1/1)
- BLK (BLK proto-oncogene, Src family tyrosine kinase): MODY (ORPHA:552, very rare)
- BRCA1 (BRCA1 DNA repair associated): Familial pancreatic carcinoma (ORPHA:1333, very frequent)
- BRCA2 (BRCA2 DNA repair associated): Familial pancreatic carcinoma (ORPHA:1333, very frequent)
- CCDC47 (coiled-coil domain containing 47): trichohepatoneurodevelopmental syndrome (OMIM:618268, 1/4)
- CDKN2A (cyclin dependent kinase inhibitor 2A): Familial pancreatic carcinoma (ORPHA:1333, very frequent)
- CEACAM3 (CEA cell adhesion molecule 3): Cystic fibrosis (ORPHA:586, very frequent)
- CEACAM6 (CEA cell adhesion molecule 6): Cystic fibrosis (ORPHA:586, very frequent)
- CEL (carboxyl ester lipase): MODY (ORPHA:552, very rare); maturity-onset diabetes of the young type 8 (OMIM:609812)
- CFTR (CF transmembrane conductance regulator): cystic fibrosis (OMIM:219700, 11/27); hereditary chronic pancreatitis (OMIM:167800); Cystic fibrosis (ORPHA:586, very frequent)
- CHASERR (CHD2 adjacent suppressive regulatory RNA): neurodevelopmental disorder with dysmorphic facies, absent speech and ambulation, and brain abnormalities (OMIM:621012, 1/1)
- CLCA4 (chloride channel accessory 4): Cystic fibrosis (ORPHA:586, very frequent)
- COX4I2 (cytochrome c oxidase subunit 4I2): Exocrine Pancreatic Insufficiency, Dyserythropoietic Anemia, and Calvarial Hyperostosis (OMIM:612714, 4/5)
- CTNS (cystinosin, lysosomal cystine transporter): nephropathic cystinosis (OMIM:219800)
- CTRC (chymotrypsin C): hereditary chronic pancreatitis (OMIM:167800)
- DCTN4 (dynactin subunit 4): Cystic fibrosis (ORPHA:586, very frequent)
- DNAJC21 (DnaJ heat shock protein family (Hsp40) member C21): bone marrow failure syndrome 3 (OMIM:617052, 2/4); Shwachman-Diamond syndrome 1 (OMIM:260400); Shwachman-Diamond syndrome (ORPHA:811, very frequent)
- EDNRA (endothelin receptor type A): Cystic fibrosis (ORPHA:586, very frequent)
- EFL1 (elongation factor like GTPase 1): Shwachman-Diamond syndrome 2 (OMIM:617941, 6/6); Shwachman-Diamond syndrome (ORPHA:811, very frequent)
- EIF2AK3 (eukaryotic translation initiation factor 2 alpha kinase 3): Wolcott-Rallison syndrome (ORPHA:1667, occasional)
- FCGR2A (Fc gamma receptor IIa): cystic fibrosis (OMIM:219700, 11/27)
- FOCAD (focadhesin): liver disease, severe congenital (OMIM:619991, 1/14)
- GATA6 (GATA binding protein 6): Pancreatic hypoplasia-diabetes-congenital heart disease syndrome (ORPHA:2255, very frequent)
- GCK (glucokinase): MODY (ORPHA:552, very rare)
- GCLC (glutamate-cysteine ligase catalytic subunit): Cystic fibrosis (ORPHA:586, very frequent)
- GSTM3 (glutathione S-transferase mu 3): Cystic fibrosis (ORPHA:586, very frequent)
- HFE (homeostatic iron regulator): Cystic fibrosis (ORPHA:586, very frequent)
- HMOX1 (heme oxygenase 1): Cystic fibrosis (ORPHA:586, very frequent)
- HNF1A (HNF1 homeobox A): MODY (ORPHA:552, very rare)
- HNF1B (HNF1 homeobox B): renal cysts and diabetes syndrome (OMIM:137920, 6/7)
- HNF4A (hepatocyte nuclear factor 4 alpha): MODY (ORPHA:552, very rare)
- INS (insulin): MODY (ORPHA:552, very rare)
- JAG1 (jagged canonical Notch ligand 1): Alagille syndrome due to a JAG1 point mutation (OMIM:118450)
- KCNJ11 (potassium inwardly rectifying channel subfamily J member 11): MODY (ORPHA:552, very rare)
- KCNN4 (potassium calcium-activated channel subfamily N member 4): Cystic fibrosis (ORPHA:586, very frequent)
- KLF11 (KLF transcription factor 11): MODY (ORPHA:552, very rare)
- KRAS (KRas proto-oncogene, GTPase): Familial pancreatic carcinoma (ORPHA:1333, very frequent)
- MADD (MAP kinase activating death domain): deeah syndrome (OMIM:619004, 13/14)
- MIF (macrophage migration inhibitory factor): Cystic fibrosis (ORPHA:586, very frequent)
- NEUROD1 (neuronal differentiation 1): MODY (ORPHA:552, very rare)
- NSD2 (nuclear receptor binding SET domain protein 2): Rauch-Steindl syndrome (OMIM:619695, 1/3)
- OFD1 (OFD1 centriole and centriolar satellite protein): Orofaciodigital syndrome type 1 (ORPHA:2750, occasional)
- PALB2 (partner and localizer of BRCA2): Familial pancreatic carcinoma (ORPHA:1333, very frequent)
- PALLD (palladin, cytoskeletal associated protein): Familial pancreatic carcinoma (ORPHA:1333, very frequent)
- PAX4 (paired box 4): MODY (ORPHA:552, very rare)
- PDX1 (pancreatic and duodenal homeobox 1): MODY (ORPHA:552, very rare); pancreatic agenesis 1 (OMIM:260370, 1/1)
- PRIM1 (DNA primase subunit 1): primordial dwarfism-immunodeficiency-lipodystrophy syndrome (OMIM:620005, 1/4)
- PRSS1 (serine protease 1): hereditary chronic pancreatitis (OMIM:167800)
- PRSS2 (serine protease 2): hereditary chronic pancreatitis (OMIM:167800)
- PTF1A (pancreas associated transcription factor 1a): pancreatic agenesis 2 (OMIM:615935, 14/14)
- PTRH2 (peptidyl-tRNA hydrolase 2): neurologic, endocrine, and pancreatic disease, multisystem, infantile-onset 1 (OMIM:616263, 2/2); Infantile multisystem neurologic-endocrine-pancreatic disease (ORPHA:456312, very frequent)
- PUF60 (poly(U) binding splicing factor 60): Intellectual disability-cardiac anomalies-short stature-joint laxity syndrome (ORPHA:508498, occasional); 8q24.3 microdeletion syndrome (ORPHA:508488, occasional)
- RABL3 (RAB, member of RAS oncogene family like 3): Familial pancreatic carcinoma (ORPHA:1333, very frequent)
- RNU6ATAC (RNA, U6atac small nuclear): Mendez-Johnson immunoneurologic syndrome (OMIM:621585, 1/1)
- SBDS (SBDS ribosome maturation factor): Shwachman-Diamond syndrome 1 (OMIM:260400); Shwachman-Diamond syndrome (ORPHA:811, very frequent)
- SERPINA1 (serpin family A member 1): Cystic fibrosis (ORPHA:586, very frequent)
- SLC11A1 (solute carrier family 11 member 1): Cystic fibrosis (ORPHA:586, very frequent)
- SLC26A9 (solute carrier family 26 member 9): Cystic fibrosis (ORPHA:586, very frequent)
- SLC6A14 (solute carrier family 6 member 14): Cystic fibrosis (ORPHA:586, very frequent)
- SLC9A3 (solute carrier family 9 member A3): Cystic fibrosis (ORPHA:586, very frequent)
- SMAD4 (SMAD family member 4): Familial pancreatic carcinoma (ORPHA:1333, very frequent)
- SPINK1 (serine peptidase inhibitor Kazal type 1): hereditary chronic pancreatitis (OMIM:167800)
- SRP54 (signal recognition particle 54): neutropenia, severe congenital, 8, autosomal dominant (OMIM:618752, 2/3); Shwachman-Diamond syndrome 1 (OMIM:260400)
- STAT3 (signal transducer and activator of transcription 3): STAT3-related early-onset multisystem autoimmune disease (OMIM:615952, 2/5)
- STX1A (syntaxin 1A): Cystic fibrosis (ORPHA:586, very frequent)
- TGFB1 (transforming growth factor beta 1): cystic fibrosis (OMIM:219700, 11/27); Cystic fibrosis (ORPHA:586, very frequent)
- TP53 (tumor protein p53): Familial pancreatic carcinoma (ORPHA:1333, very frequent)
- TRMT5 (tRNA methyltransferase 5): combined oxidative phosphorylation defect type 26 (OMIM:616539, 1/2)
- UBR1 (ubiquitin protein ligase E3 component n-recognin 1): Johanson-Blizzard syndrome (ORPHA:2315, very frequent); Johanson-Blizzard syndrome (OMIM:243800)
- YARS1 (tyrosyl-tRNA synthetase 1): neurologic, endocrine, and pancreatic disease, multisystem, infantile-onset 2 (OMIM:619418, 7/7)
- ZNF808 (zinc finger protein 808): pancreatic agenesis 3 (OMIM:620991, 10/10)

Identifier: HP:0001738
Synonyms: Inability to properly digest food due to lack of pancreatic digestive enzymes
Parent terms: is a Abnormality of exocrine pancreas physiology
